Organism: Rattus norvegicus
Source: Gene Ontology annotations
Aspect: biological process
Evidence codes: IBA biological aspect of ancestor; IEA electronic annotation; ISO sequence orthology

Genes annotated directly (1):
- Angptl7 (angiopoietin like 7): involved in, IBA; IEA; ISO

GO term: negative regulation of vasculature development involved in avascular cornea development in camera-type eye
Any negative regulation of vasculature development that is involved in developing an avascular cornea of a camera-type eye.
Identifier: GO:1901346
Synonyms: down regulation of vasculature development involved in avascular cornea development; down regulation of vasculature development involved in avascular cornea development in camera-type eye; down-regulation of vasculature development involved in avascular cornea development; down-regulation of vasculature development involved in avascular cornea development in camera-type eye; downregulation of vasculature development involved in avascular cornea development; downregulation of vasculature development involved in avascular cornea development in camera-type eye
Parent terms: is a negative regulation of vasculature development; part of avascular cornea development in camera-type eye
